Subpleural honeycombing
Homo sapiens, Human Phenotype Ontology gene annotations

So-called honeycombs (variably sized cysts in a background of densely scarred tissue) located in the subpleural space.

Identifier: HP:0031631
Parent terms: is a Abnormal subpleural morphology

Genes with this phenotype in their diseases (16):
- DSP (desmoplakin): Idiopathic pulmonary fibrosis (ORPHA:2032, frequent)
- TERC (telomerase RNA component): Idiopathic pulmonary fibrosis (ORPHA:2032, frequent)
- ATP11A (ATPase phospholipid transporting 11A): Idiopathic pulmonary fibrosis (ORPHA:2032, frequent)
- ABCA3 (ATP binding cassette subfamily A member 3): Idiopathic pulmonary fibrosis (ORPHA:2032, frequent)
- STN1 (STN1 subunit of CST complex): Idiopathic pulmonary fibrosis (ORPHA:2032, frequent)
- SFTPA2 (surfactant protein A2): Idiopathic pulmonary fibrosis (ORPHA:2032, frequent)
- FAM13A (family with sequence similarity 13 member A): Idiopathic pulmonary fibrosis (ORPHA:2032, frequent)
- KDM6A (lysine demethylase 6A): Kabuki syndrome 1 (OMIM:147920, 1/1)
- SFTPA1 (surfactant protein A1): Idiopathic pulmonary fibrosis (ORPHA:2032, frequent)
- PARN (poly(A)-specific ribonuclease): Idiopathic pulmonary fibrosis (ORPHA:2032, frequent)
- TERT (telomerase reverse transcriptase): Idiopathic pulmonary fibrosis (ORPHA:2032, frequent)
- RTEL1 (regulator of telomere elongation helicase 1): Idiopathic pulmonary fibrosis (ORPHA:2032, frequent)
- DPP9 (dipeptidyl peptidase 9): Idiopathic pulmonary fibrosis (ORPHA:2032, frequent)
- MUC5B (mucin 5B, oligomeric mucus/gel-forming): Idiopathic pulmonary fibrosis (ORPHA:2032, frequent)
- SFTPC (surfactant protein C): Idiopathic pulmonary fibrosis (ORPHA:2032, frequent)
- KMT2D (lysine methyltransferase 2D): Kabuki syndrome 1 (OMIM:147920, 1/1)
